# regulation of cell size

Organism: Homo sapiens
Source: miEAA, miRPathDB GO Biological process mature

microRNAs (20):
hsa-miR-451a, hsa-miR-182-5p, hsa-miR-1-3p, hsa-miR-708-5p, hsa-miR-9-5p, hsa-miR-125a-5p, hsa-miR-29a-3p, hsa-miR-199a-5p, hsa-miR-21-5p, hsa-miR-200b-3p, hsa-miR-206, hsa-miR-126-3p, hsa-miR-320c, hsa-miR-301a-5p, hsa-miR-27a-5p, hsa-miR-448, hsa-miR-185-5p, hsa-miR-1-5p, hsa-miR-34c-5p, hsa-miR-133b
